# HNF4A (hepatocyte nuclear factor 4 alpha)

Organism: Homo sapiens
Source: ChEA3 tissue library, urinary
Content: genes co-expressed with the factor in samples of this tissue

Co-expressed genes (300):
ASS1, HNF1A, USH1C, SLC34A1, ALDOB, MSRA, ALDH8A1, TINAG, PDK2, PC, FMO1, GATM, GPD1, SLC25A42, DDC, CHDH, LDHD, SLC6A19, ABCC6, SLC7A9, RAB11FIP3, PAH, SLC39A5, SLC23A1, TRPV4,
GJB1, SLC7A7, SLC13A3, SARDH, ALDH6A1, TTC38, TMEM150A, SLC22A6, AGMAT, KHK, PEPD, HPN, SLC22A11, PKLR, FUT6, SLC7A8, PTH1R, TMEM174, SLC22A8, HOGA1, QDPR, CLTRN, HAAO, CRYL1, ABAT,
MIOX, HPD, SUSD2, AKR1A1, SLC36A2, ALDH4A1, FAM151A, DPEP1, NHERF4, SCRN2, BHMT, XPNPEP2, GLYAT, ECHDC3, DMGDH, VIL1, HAO2, SUSD3, KL, GLYATL1, AGXT2, ALAD, SLC16A9, BHMT2, AQP1,
SHMT1, RGN, NAT8, CUBN, CDHR5, ACOX2, RBP5, PBLD, FBP1, CLYBL, TKFC, ACSM2B, CRYM, PIPOX, SERPINF2, SLC17A1, EPHX2, OGDH, ALPL, SLC6A13, SMIM24, ACY1, PDZK1IP1, ACO2, ACSF2,
AC009014.3, FCAMR, BKGD, APOE, ASPDH, DAO, PCK1, PRODH2, SLC22A12, HGD, AZGP1, ACE2, UPB1, SLC13A2, ACY3, TCN2, KCNK5, CYP27A1, MAOB, SLC34A3, A1CF, RENBP, BBOX1, GK, ANPEP,
ACSM2A, OGDHL, SLC22A7, PLG, SLC5A12, ACAA1, SLC1A1, SLC47A1, TMEM176A, AUH, ADH6, FOLR1, AMN, ACMSD, FN3K, RIDA, ECHS1, PCK2, TMT1B, G6PC1, CDHR2, FOLH1B, SLC22A13, NOX4, DIO1,
BDH2, RTKN, GSTA2, ENPP6, SLC28A1, TLN2, RAB3IL1, DHRS4, GALM, GSTA1, CXCL14, SLC5A11, C1orf115, HADH, MLXIPL, AKR7A3, SLC3A1, FAHD1, SLC10A2, SLC5A9, ENTPD5, CTXN3, SLC22A2, IMPA2, MRO,
PROC, TMEM86A, MGAM, APOM, GBA3, UGT3A1, PLPPR1, HMGCL, HSD17B14, GPX3, ACAT1, CLDN2, CES2, DPYS, GRHPR, MAF, SLC43A2, SLC5A10, SMTNL2, SLC47A2, PROZ, ENPP7, OIT3, EHHADH, HSD17B8,
ACP5, NAPSA, SUCLG1, HDHD3, MSRB1, SLC4A4, PRAP1, ACSM3, CYP4F2, ERICH4, CALML4, CMBL, TMEM82, TST, CISH, IGFBP4, CYB5A, ACBD4, TBC1D13, HECW1, USP2, SLC23A3, PCCA, AOC1, PHYH,
PFN3, SLC27A2, CIDEB, ACADSB, VDR, AZGP1P1, SLC13A1, ESPN, MYOM3, SUCLG2, NPR3, SLC67A1, CYP4A11, DOCK8-AS1, EMX1, ACADS, ASB9, ACSS3, CLRN3, MTARC2, CSDC2, SUGCT, IYD, GPAT3, KCNH6,
GLTPD2, ACAA2, GGT1, MAPT, GHDC, PLA2G12B, GGACT, SLC5A2, ALDH1L1, NUCB1, CAT, RP11-89K18.1, SAT2, FAAH, CA4, SLC39A4, UBTFL10, DPP4, MACROD1, CHRNA4, GIPC2, HYAL1, ASB13, ADGRG5, TSPAN33,
AQP7, FTCD, SLC12A3, ADI1, MYO7B, ACOT2, BAIAP2L2, CD8B2, COLEC11, CYS1, AOX1, CGNL1, ADM2, SMPD1, AVP, DECR2, WDR72, GLYCTK, THNSL2, DDO, ACOT4, PGPEP1, NHERF1, TMEM37, SELENBP1
